Compounds and their targets, Probes & Drugs
Organism: Homo sapiens

PMID25522065-Compound-19: MCHR1 (biochemical pActivity 8.59)
SNAP 94847: MCHR1 (biochemical pActivity 8.66; cellular pActivity 6.64); DRD2 (biochemical pActivity 5.13); ADRA1A (biochemical pActivity 6.75)
PMID25522065-Compound-17: MCHR1 (biochemical pActivity 8.7)
A-748: MCHR1 (biochemical pActivity 8.85; cellular pActivity 8.4); MCHR2 (cellular pActivity 7.96)
PMID25522065-Compound-18: MCHR1 (biochemical pActivity 9.3)
PD180691: MCHR1 (cellular pActivity 5.12)
Phenyl-N,N-bis(tosylmethyl)methanamine: MCHR1 (cellular pActivity 5.12)
CHEMBL194173: MCHR1 (cellular pActivity 5.22); NPY5R (cellular pActivity 5.52); ADRA2A (cellular pActivity 8.25)
ML181: MCHR1 (cellular pActivity 5.41); NPBWR1 (cellular pActivity 6.57)
ML181 Analog: MCHR1 (cellular pActivity 5.7); NPBWR1 (cellular pActivity 6.52)
N,N-bis(tosylmethyl)hexan-1-amine: MCHR1 (cellular pActivity 5.77)
PD183372: MCHR1 (cellular pActivity 5.96)
PD183201: MCHR1 (cellular pActivity 5.97)
PD183378: MCHR1 (cellular pActivity 6.02)
PD183228: MCHR1 (cellular pActivity 6.08)
PD183308: MCHR1 (cellular pActivity 6.09)
PD183221: MCHR1 (cellular pActivity 6.1)
PD183288: MCHR1 (cellular pActivity 6.1)
PD230394: MCHR1 (cellular pActivity 6.1)
PD183208: MCHR1 (cellular pActivity 6.14)
PD183296: MCHR1 (cellular pActivity 6.16)
PD183227: MCHR1 (cellular pActivity 6.19)
PD183224: MCHR1 (cellular pActivity 6.21)
PD183203: MCHR1 (cellular pActivity 6.22)
PD183362: MCHR1 (cellular pActivity 6.24)
PD183202: MCHR1 (cellular pActivity 6.3)
PD183200: MCHR1 (cellular pActivity 6.31)
PD183312: MCHR1 (cellular pActivity 6.36)
PD183295: MCHR1 (cellular pActivity 6.37)
A-224940: MCHR1 (cellular pActivity 6.42)
PD183298: MCHR1 (cellular pActivity 6.44)
PD183236: MCHR1 (cellular pActivity 6.46)
PD183299: MCHR1 (cellular pActivity 6.46)
PD183188: MCHR1 (cellular pActivity 6.49)
PD183190: MCHR1 (cellular pActivity 6.52)
PD183205: MCHR1 (cellular pActivity 6.69)
PD183186: MCHR1 (cellular pActivity 6.7)
PD183209: MCHR1 (cellular pActivity 6.7)
AR-129330: MCHR1 (cellular pActivity 6.8); ADRA2A (cellular pActivity 8.11); NPY5R (cellular pActivity 8.57)
PD183187: MCHR1 (cellular pActivity 7.05)
